ZBTB26 (zinc finger and BTB domain containing 26) (part 4 of 5)
Homo sapiens, GTRD 20.06

Method: at least one ChIP-seq meta-cluster of the factor in the promoter, -1000 to +100 bp from the transcription start site

Bound genes, continued:
MID2, MIDEAS, MIDEAS-AS1, MIDN, MIEF1, MIEF2, MIEN1, MIER1, MIER2, MIER3, MIF, MIF4GD, MIF4GD-DT, MIGA1, MIGA2, MIIP, MILIP, MIMS1, MIMS2, MINAR1, MINCR, MINDY1, MINDY2, MINDY2-DT, MINK1,
MINPP1, MIOS, MIPEP, MIPEPP3, MIPOL1, MIR100HG, MIR1224, MIR124-1HG, MIR124-3, MIR1258, MIR1273C, MIR129-2, MIR1293, MIR1299, MIR1302-3, MIR132, MIR152, MIR153-1, MIR1538, MIR17HG, MIR181B2, MIR191, MIR1915, MIR193A, MIR193BHG,
MIR194-2HG, MIR196A2, MIR2113HG, MIR212, MIR22HG, MIR3142HG, MIR3143, MIR3178, MIR3180-4, MIR3180-5, MIR3181, MIR3188, MIR3189, MIR3190, MIR3197, MIR3199-2, MIR31HG, MIR320A, MIR3613, MIR3621, MIR3659HG, MIR3663, MIR378A, MIR378D2HG, MIR3912,
MIR3913-1, MIR3936HG, MIR425, MIR4258, MIR4281, MIR4322, MIR4421, MIR4435-2HG, MIR4437, MIR4449, MIR4453HG, MIR4458HG, MIR4466, MIR4470, MIR4479, MIR4488, MIR4492, MIR449C, MIR4500HG, MIR4505, MIR4512, MIR4515, MIR4519, MIR4522, MIR4530,
MIR4634, MIR4664, MIR4665, MIR4672, MIR4674, MIR4727, MIR4733, MIR4733HG, MIR4734, MIR4754, MIR4767, MIR4787, MIR4795, MIR4799, MIR4999, MIR5091, MIR5093, MIR5188, MIR548AL, MIR548AW, MIR5588, MIR5591, MIR5695, MIR5696, MIR5707,
MIR5708, MIR574, MIR6068, MIR6081, MIR6090, MIR615, MIR618, MIR638, MIR6500, MIR6720, MIR6781, MIR6790, MIR6821, MIR6853, MIR7-3, MIR7-3HG, MIR7153, MIR7155, MIR760, MIR762, MIR762HG, MIR7973-1, MIR9-1HG, MIR9-3HG, MIR99AHG,
MIRLET7I, MIRLET7IHG, MIS12, MIS18A, MIS18BP1, MISFA, MITD1, MITF, MIX23, MKKS, MKLN1, MKLN1-AS, MKNK1, MKNK2, MKRN1, MKRN2, MKRN3, MKS1, MKX, MLC1, MLEC, MLF1, MLF1-DT, MLF2, MLH1,
MLH3, MLLT1, MLLT10, MLLT3, MLLT6, MLPH, MLST8, MLX, MLXIP, MLXIPL, MLYCD, MMAB, MMACHC, MMD, MMEL1-AS1, MMP11, MMP15, MMP16, MMP17, MMP2, MMP25, MMP28, MMS19, MMS22L, MMUT,
MN1, MNAT1, MND1, MNMIP1, MNS1, MNT, MNX1, MOAP1, MOB1A, MOB1B, MOB3A, MOB3C, MOB4, MOCOS, MOCS1, MOCS2, MOCS2-DT, MOGAT3, MON1A, MORC2, MORC3, MORC4, MORF4L1, MORF4L2, MORN1,
MORN2, MORN3, MOSPD1, MOV10L1, MOXD1, MPC1, MPC2, MPDU1, MPDU1-AS1, MPDZ, MPG, MPHOSPH10, MPHOSPH10P1, MPHOSPH6, MPHOSPH8, MPHOSPH9, MPI, MPLKIP, MPND, MPP1, MPP2, MPP3, MPPE1, MPPED2, MPRIP,
MPST, MPV17L2, MPZL1, MPZL2, MRAP2, MRAS, MRC2, MREG, MRFAP1, MRFAP1L1, MRFAP1L2, MRGBP, MRI1, MRM2, MRM3, MRNIP, MRNIP-DT, MRO, MROH1, MROH8, MRPL1, MRPL10, MRPL11, MRPL12, MRPL13,
MRPL14, MRPL15, MRPL16, MRPL17, MRPL18, MRPL19, MRPL20, MRPL20-AS1, MRPL21, MRPL22, MRPL24, MRPL27, MRPL28, MRPL3, MRPL30, MRPL33, MRPL34, MRPL36, MRPL37, MRPL38, MRPL39, MRPL4, MRPL40, MRPL42, MRPL44,
MRPL45, MRPL46, MRPL47, MRPL48, MRPL49, MRPL50, MRPL51, MRPL54, MRPL55, MRPL57, MRPL58, MRPS10, MRPS11, MRPS14, MRPS15, MRPS16, MRPS18A, MRPS18B, MRPS2, MRPS21, MRPS22, MRPS23, MRPS24, MRPS25, MRPS27,
MRPS28, MRPS30, MRPS30-DT, MRPS31, MRPS31P5, MRPS33, MRPS34, MRPS35, MRPS5, MRPS6, MRPS7, MRRF, MRS2, MRTFA, MRTFB, MRTO4, MSANTD2, MSANTD2-AS1, MSANTD3, MSC, MSC-AS1, MSH2, MSH3, MSH5, MSH5-SAPCD1,
MSH6, MSI1, MSI2, MSL1, MSL2, MSL3, MSL3P1, MSMO1, MSMP, MSRB1, MST1, MST1R, MSTO1, MSX1, MSX2, MT-ATP6, MT-CO1, MT-CO2, MT-CO3, MT-ND2, MT-ND4, MT-ND4L, MT-TA, MT-TC, MT-TD,
MT-TI, MT-TM, MT-TN, MT-TQ, MT-TR, MT-TW, MT-TY, MT1E, MT2A, MTA1, MTA2, MTA3, MTAP, MTARC1, MTBP, MTCH1, MTCH2, MTCL1, MTCL2, MTCO1P54, MTCO3P12, MTCP1, MTERF1, MTERF2, MTERF3,
MTERF4, MTF1, MTF2, MTFMT, MTFP1, MTFR1, MTFR1L, MTFR2, MTG1, MTHFD1, MTHFD1L, MTHFD2, MTHFD2L, MTHFR, MTHFS, MTIF2, MTIF3, MTLN, MTM1, MTMR10, MTMR11, MTMR12, MTMR2, MTMR3, MTMR4,
MTMR7, MTMR9, MTMR9LP, MTNAP1, MTND5P11, MTNR1B, MTOR, MTPN, MTR, MTRES1, MTREX, MTRF1, MTRFR, MTRR, MTSS1, MTSS2, MTTP, MTURN, MTUS1, MTUS1-DT, MTUS2, MTX1, MTX2, MUC1, MUTYH,
MVB12A, MVB12B, MVD, MVK, MVP, MX1, MXD3, MXD4, MXI1, MXRA7, MXRA8, MYADM, MYB, MYBBP1A, MYBL1, MYBL2, MYC, MYCBP, MYCBP2, MYCBP2-AS1, MYCL, MYCN, MYCNOS, MYDGF, MYEF2,
MYG1, MYH10, MYH14, MYH9, MYH9-DT, MYL11, MYL12-AS1, MYL12A, MYL12B, MYL3, MYL5, MYL6, MYL6B, MYL6B-AS1, MYLIP, MYLK, MYNN, MYO10, MYO18A, MYO19, MYO1A, MYO1B, MYO1B-AS1, MYO1C, MYO1D,
MYO1E, MYO3A, MYO3B-AS1, MYO5A, MYO5B, MYO5C, MYO6, MYO9A, MYO9B, MYOCD, MYOM1, MYORG, MYPN, MYPOP, MYRF, MYRIP, MYSM1, MYZAP, MZF1, MZT2A, MZT2B, N4BP1, N4BP2, N4BP2L1, N4BP2L2,
N4BP3, NAA10, NAA15, NAA16, NAA20, NAA25, NAA35, NAA38, NAA40, NAA50, NAA60, NAA80, NAAA, NAALADL2, NAB1, NAB2, NABP1, NABP2, NACA, NACAD, NACC1, NACC2, NADK, NADK2, NAE1,
NAF1, NAGK, NAGLU, NAGPA, NAGPA-AS1, NAIF1, NALCN, NALF1, NALF2, NALT1, NAMPT, NAMPT-AS1, NANOS1, NANOS3, NANP, NANS, NAP1L1, NAP1L4, NAPA, NAPB, NAPEPLD, NAPG, NAPRT, NARF, NARF-AS2,
NARS1, NARS2, NAT1, NAT10, NAT14, NAT9, NATD1, NAV1, NAV2, NAV2-AS5, NAV3, NAXD, NAXE, NBAS, NBEA, NBEAL2, NBN, NBPF1, NBPF11, NBPF12, NBPF15, NBPF25P, NBPF3, NBPF9, NBR1,
NCAM1, NCAM1-AS2, NCAPD2, NCAPD3, NCAPG2, NCAPH, NCAPH2, NCBP1, NCBP2, NCBP2AS2, NCBP3, NCDN, NCK1, NCK1-DT, NCK2, NCKAP1, NCKAP5L, NCKIPSD, NCLN, NCOA1, NCOA2, NCOA3, NCOA4, NCOA5, NCOA5LP,
NCOA6, NCOA7, NCOR1, NCOR2, NCR3LG1, NCSTN, NDC80, NDE1, NDEL1, NDFIP1, NDFIP2, NDFIP2-AS1, NDNF, NDOR1, NDRG1, NDRG2, NDRG3, NDST1, NDST2, NDST3, NDST4, NDUFA10, NDUFA11, NDUFA12, NDUFA13,
NDUFA3, NDUFA6, NDUFA6-DT, NDUFA7, NDUFAB1, NDUFAF1, NDUFAF3, NDUFAF4, NDUFAF5, NDUFAF6, NDUFAF8, NDUFB1, NDUFB10, NDUFB11, NDUFB2, NDUFB2-AS1, NDUFB5, NDUFB6, NDUFB9, NDUFC1, NDUFC2, NDUFC2-KCTD14, NDUFS1, NDUFS2, NDUFS3,
NDUFS5, NDUFS6, NDUFS7, NDUFS8, NDUFV1, NDUFV1-DT, NDUFV2, NDUFV2-AS1, NDUFV3, NEAT1, NEBL, NECAB1, NECAB2, NECAB3, NECAP1, NECAP2, NECTIN1, NECTIN2, NECTIN3, NEDD1, NEDD4, NEDD4L, NEDD9, NEFL, NEFM,
NEGR1, NEIL1, NEIL3, NEK1, NEK11, NEK2, NEK3, NEK4, NEK5, NEK6, NEK7, NEK8, NEK9, NELFA, NELFB, NELFCD, NELFE, NELL2, NEMF, NEMP1, NEMP2, NEMP2-DT, NENF, NEO1, NEPRO-AS1,
NES, NET1, NETO2, NEU1, NEU4, NEURL1, NEURL1B, NEURL2, NEURL4, NEUROD1, NEUROD4, NEUROG1, NEUROG2, NEUROG2-AS1, NEXN, NF1, NF2, NFASC, NFAT5, NFATC1, NFATC2, NFATC3, NFATC4, NFE2, NFE2L1,
NFE2L1-DT, NFE2L2, NFE2L3, NFIA, NFIB, NFIC, NFIL3, NFIX, NFKB1, NFKB2, NFKBIA, NFKBIB, NFKBID, NFKBIE, NFKBIL1, NFKBIZ, NFRKB, NFS1, NFU1, NFXL1, NFYA, NFYB, NFYC, NGFR, NGLY1,
NGRN, NHEJ1, NHERF1, NHLRC1, NHLRC2, NHLRC3, NHP2, NHSL1, NHSL3, NIBAN2, NIBAN3, NICOL1, NID1, NID2, NIF3L1, NIFK, NIFK-AS1, NIM1K, NIN, NINJ1, NINJ2-AS1, NIP7, NIPA2, NIPAL1, NIPAL2,
NIPAL4, NIPBL, NIPSNAP2, NIPSNAP3A, NIPSNAP3B, NISCH, NIT1, NIT2, NKAIN1, NKAIN2, NKAIN4, NKAP, NKAPD1, NKAPP1, NKD1, NKILA, NKIRAS1, NKIRAS2, NKPD1, NKRF, NKTR, NKX1-2, NKX2-1, NKX2-2, NKX6-1,
NLE1, NLGN1, NLGN2, NLGN3, NLK, NLN, NLRC5, NLRP14, NLRX1, NMBR, NMD3, NME1, NME1-NME2, NME2, NME3, NME4, NME5, NME6, NME9, NMNAT1, NMNAT3, NMRAL1, NMRK1, NMT1, NMT2,
NMU, NNT, NOB1, NOC2L, NOC3L, NOC4L, NOCT, NOD1, NOG, NOL10, NOL11, NOL12, NOL3, NOL4, NOL4L, NOL7, NOL8, NOL9, NOLC1, NOM1, NOMO1, NOMO3, NONO, NOP10, NOP14,
NOP16, NOP2, NOP53, NOP56, NOP58, NOP9, NOPCHAP1, NORAD, NOS1AP, NOS3, NOSIP, NOTCH1, NOTCH2, NOTCH2NLA, NOTCH2P1, NOTCH3, NOVA1, NOVA1-DT, NOX4, NOXA1, NOXO1, NPAS1, NPAS2, NPAS3, NPAT,
NPC1, NPC2, NPDC1, NPEPPS, NPEPPSP1, NPHP3, NPHP3-ACAD11, NPHP3-AS1, NPHP4, NPHS1, NPLOC4, NPM1, NPNT, NPPB, NPPC, NPR3, NPRL2, NPRL3, NPTN, NPTX1, NPTX2, NPTXR, NPW, NPY1R, NQO1,
NQO1-DT, NQO2, NQO2-AS1, NR1D1, NR1D2, NR1H2, NR1H3, NR1I2, NR2C1, NR2C2, NR2F1, NR2F1-AS1, NR2F2, NR2F6, NR3C1, NR3C2, NR4A1, NR4A2, NR4A3, NR5A2, NR6A1, NRARP, NRAS, NRBF2, NRBP1,
NRBP2, NRCAM, NRDC, NRDE2, NREP, NRF1, NRG1, NRG2, NRG4, NRGN, NRIP1, NRIP3-DT, NRN1, NRP1, NRP2, NRSN2-AS1, NRXN2, NRXN3, NSA2, NSD1, NSD2, NSD3, NSDHL, NSFL1C, NSG1,
NSG2, NSL1, NSMAF, NSMCE1, NSMCE1-DT, NSMCE2, NSMCE3, NSMCE4A, NSMF, NSRP1, NSUN2, NSUN3, NSUN4, NSUN5, NSUN6, NT5C, NT5C2, NT5C3A, NT5C3B, NT5DC2, NT5E, NT5M, NTAN1, NTAQ1, NTF3,
NTHL1, NTM, NTMT1, NTN1, NTN3, NTN4, NTNG2, NTPCR, NTRK1, NTRK2, NTRK3, NTSR1, NUB1, NUBP2, NUBPL, NUCB2, NUCKS1, NUCLEOLIN, NUDC, NUDCD1, NUDCD2, NUDCD3, NUDT1, NUDT10, NUDT11,
NUDT13, NUDT16L1, NUDT18, NUDT19, NUDT2, NUDT3, NUDT4, NUDT5, NUDT6, NUDT8, NUDT9, NUF2, NUFIP1, NUFIP2, NUMA1, NUMBL, NUP107, NUP133, NUP153, NUP155, NUP160, NUP188, NUP205, NUP210, NUP214,
NUP37, NUP42, NUP43, NUP50, NUP50-DT, NUP54, NUP58, NUP62, NUP85, NUP88, NUP93, NUP93-DT, NUP98, NUPR1, NUS1, NUSAP1, NUTF2, NUTM1, NUTM2A-AS1, NUTM2B-AS1, NXF1, NXN, NXPE3, NXPH1, NXPH3,
NXPH4, NXT1, NXT2, NYAP1, OAF, OARD1, OAT, OAZ1, OAZ2, OBI1, OBSCN-AS1, OBSL1, OCA2, OCEL1, OCIAD1, OCLN, OCRL, ODAD1, ODAD2, ODAD4, ODAM, ODC1, ODF2, ODF2L, ODR4,
OFD1, OGDHL, OGFOD1, OGFOD2, OGFOD3, OGFR, OGFR-AS1, OGG1, OGT, OIP5, OIP5-AS1, OLA1, OLFM1, OLFM2, OLFML2A, OLFML2B, OLIG1, OLIG2, OLMALINC, OMA1, ONECUT1, ONECUT2, OPA1, OPA3, OPLAH,
OPN3, OPRK1, OPRL1, OPRM1, OPTN, OR11N1P, OR1AB1P, OR7E14P, ORAI1, ORAI3, ORC2, ORC3, ORC5, ORC6, ORMDL1, ORMDL3, OSBP2, OSBPL10, OSBPL11, OSBPL1A, OSBPL3, OSBPL6, OSBPL8, OSBPL9, OSCAR,
OSCP1, OSER1, OSER1-DT, OSGEP, OSGIN1, OSGIN2, OSMR, OSR2, OST4, OSTC, OSTF1, OSTM1, OTOGL, OTOP2, OTUB1, OTUB2, OTUD1, OTUD3, OTUD4, OTUD5, OTUD6B, OTUD6B-AS1, OTUD7A, OTUD7B, OTULIN,
OTULIN-DT, OTULINL, OTX1, OVOL2, OXA1L, OXA1L-DT, OXCT1, OXGR1, OXLD1, OXNAD1, OXR1, OXSM, OXSR1, OXTR, P2RX2, P2RX4, P2RX5, P2RX6, P2RY2, P3H1, P3H2, P3H2-AS1, P3H3, P3H4, P4HA1,
P4HA2, P4HA3, P4HA3-AS1, P4HB, P4HTM, PA2G4, PAAF1, PABIR1, PABIR2, PABPC1, PABPC1L, PABPC4, PACC1, PACRG, PACRG-AS1, PACRGL, PACS1, PACS2, PACSIN1, PACSIN2, PACSIN3, PADI2, PAF1, PAFAH1B1, PAFAH1B2,
PAFAH1B3, PAFAH2, PAH, PAICS, PAIP1, PAIP2, PAIP2B, PAK1, PAK1IP1, PAK2, PAK4, PAK5, PALB2, PALD1, PALLD, PALM, PALM2, PALM2AKAP2, PALM3, PALS1, PALS2, PAM, PAM16, PAN2, PAN3,
PANK1, PANK1-AS1, PANK2, PANK3, PANK4, PANX1, PANX2, PAOX, PAPOLA, PAPSS1, PAPSS2, PAQR3, PAQR4, PAQR5, PAQR5-DT, PAQR8, PAQR9, PAQR9-AS1, PARAIL, PARD3, PARD3B, PARD6A, PARD6B, PARD6G-AS1, PARG,
PARGP1, PARK7, PARL, PARN, PARP1, PARP12, PARP14, PARP16, PARP2, PARP3, PARP4, PARP6, PARP8, PARP9, PARPBP, PARS2, PART1, PARVA, PARVB, PASK, PATJ, PATL1, PATL1-DT, PATL2, PATZ1,
PAWR, PAX1, PAX2, PAX3, PAX6, PAXBP1, PAXBP1-AS1, PAXIP1, PAXIP1-DT, PBK, PBRM1, PBX1, PBX2, PBX3, PBX4, PC, PCAT19, PCBD1, PCBD2, PCBP1, PCBP1-AS1, PCBP2, PCBP4, PCCA, PCCB,
PCDH1, PCDH10, PCDH10-DT, PCDH15, PCDH19, PCDH7, PCDH8, PCDH9, PCDHA8, PCDHAC1, PCDHAC2, PCDHB13, PCDHB2, PCDHGA4, PCDHGB1, PCDHGB5, PCDHGC3, PCED1A, PCF11, PCGF1, PCGF2, PCGF3, PCGF5, PCGF6, PCID2,
PCIF1, PCK2, PCLAF, PCLO, PCM1, PCMT1, PCMTD1, PCMTD2, PCNA, PCNP, PCNT, PCNX1, PCNX2, PCNX3, PCNX4, PCNX4-DT, PCOLCE2, PCSK1, PCSK1N, PCSK2, PCSK4, PCSK5, PCSK6, PCSK7, PCTP,
PCYOX1, PCYOX1L, PCYT1A, PCYT2, PDAP1, PDCD10, PDCD2, PDCD2L, PDCD4, PDCD5, PDCD6, PDCD6IP, PDCD6IPP2, PDCD7, PDCL, PDCL3, PDE11A, PDE1B, PDE2A, PDE2A-AS1, PDE4A, PDE4B, PDE4C, PDE4D, PDE4D-AS1,
PDE4DIP, PDE4DIPP6, PDE5A, PDE6D, PDE7A, PDE8A, PDF, PDGFA, PDGFA-DT, PDGFB, PDGFC, PDGFD, PDGFRA, PDHB, PDHX, PDIA3, PDIA4, PDIA5, PDIA6, PDIK1L, PDK1, PDK2, PDK3, PDLIM1, PDLIM2,
PDLIM7, PDP1, PDP2, PDPK1, PDPN, PDPR, PDPR2P, PDRG1, PDS5A, PDS5B, PDSS1, PDX1, PDXDC1, PDXDC2P, PDXDC2P-NPIPB14P, PDXK, PDXP, PDXP-DT, PDZD11, PDZD4, PDZD7, PDZD8, PDZRN3, PEAK1, PEBP4,
PECR, PEDS1, PEDS1-UBE2V1, PELI2, PELI3, PELO, PELO-AS1, PELP1, PELP1-DT, PEMT, PER1, PER2, PER3, PERM1, PERP, PES1, PET100, PET117, PEX1, PEX10, PEX11B, PEX12, PEX13, PEX16, PEX2,
PEX26, PEX3, PEX39, PEX5, PEX5L, PEX6, PFAS, PFDN1, PFDN2, PFDN4, PFDN5, PFKFB2, PFKFB3, PFKFB3-AS1, PFKL, PFKP, PFN1, PFN2, PFN4, PGAM1, PGAM5, PGAP1, PGAP2, PGAP3, PGAP4,
PGAP6, PGBD1, PGBD2, PGBD4, PGBD5, PGCKA1, PGD, PGF, PGGT1B, PGK1, PGLS, PGLS-DT, PGM1, PGM2, PGM2L1, PGM3, PGM5P2, PGP, PGPEP1, PGR, PGRMC1, PGRMC2, PGS1, PHACTR2, PHACTR4,
PHAF1, PHAX, PHB1, PHB2, PHC2, PHETA1, PHF1, PHF10, PHF12, PHF13, PHF14, PHF19, PHF20, PHF21A, PHF21B, PHF23, PHF24, PHF3, PHF5A, PHF6, PHF7, PHF8, PHGDH, PHIP, PHKA1,
PHKB, PHKG2, PHLDA1, PHLDA1-AS1, PHLDA2, PHLDA3, PHLDB1, PHLDB2, PHLDB3, PHLPP1, PHLPP2, PHOSPHO1, PHOSPHO2, PHPT1, PHRF1, PHTF1, PHTF2, PHYH, PHYHIPL, PHYKPL, PI4K2A, PI4KA, PI4KAP1, PIANP, PIAS1,
PIAS2, PIAS4, PIBF1, PICALM, PICART1, PIDD1, PIERCE1, PIERCE2, PIEZO2, PIGA, PIGB, PIGBOS1, PIGF, PIGG, PIGH, PIGL, PIGM, PIGN, PIGO, PIGO-AS1, PIGP, PIGQ, PIGT, PIGU, PIGW,
PIGX, PIGZ, PIH1D1, PIH1D2, PIK3AP1, PIK3C2B, PIK3C3, PIK3CA, PIK3CA-DT, PIK3CB, PIK3CD, PIK3CD-AS2, PIK3R1, PIK3R2, PIK3R3, PIK3R4, PIKFYVE, PIM1, PIM2, PIM3, PIMREG, PIN1, PIN1-DT, PIN4, PINK1,
PINX1, PIP4K2A, PIP4K2B, PIP4K2C, PIP4P1, PIP4P2, PIP5K1A, PIP5K1B, PIP5K1C, PIP5KL1, PIPOX, PISD, PITHD1, PITPNA, PITPNA-AS1, PITPNB, PITPNC1, PITPNM1, PITPNM2, PITPNM3, PITX1, PITX1-AS1, PITX2, PITX3, PIWIL4,
PIWIL4-AS1, PJA1, PJVK, PKD1, PKD1P2, PKD1P6, PKD2, PKD2L2, PKDCC, PKIA, PKIB, PKM, PKMYT1, PKN1, PKN2, PKN3, PKNOX1, PKNOX2-DT, PKP2, PKP3, PKP4, PLA2G12A, PLA2G15, PLA2G4C, PLA2G4E-AS1,
PLA2G6, PLA2G7, PLAA, PLAAT1, PLAAT3, PLAC8, PLAG1, PLAGL1, PLAGL2, PLAUR, PLBD2, PLCB3, PLCB4, PLCD3, PLCG1, PLCG1-AS1, PLCH1, PLCL1, PLCL2, PLCXD1, PLCXD2, PLD1, PLD2, PLD3, PLD5,
PLD6, PLEC, PLEKHA1, PLEKHA2, PLEKHA3, PLEKHA5, PLEKHA6, PLEKHA7, PLEKHA8, PLEKHA8P1, PLEKHB2, PLEKHF1, PLEKHF2, PLEKHG1, PLEKHG2, PLEKHG3, PLEKHG4, PLEKHG4B, PLEKHG5, PLEKHH1, PLEKHH2, PLEKHH3, PLEKHJ1, PLEKHM1, PLEKHM1P1,
PLEKHM2, PLEKHM3, PLEKHO1, PLEKHO2, PLGRKT, PLIN5, PLK1, PLK2, PLK3, PLK4, PLK5, PLLP, PLOD1, PLOD2, PLPBP, PLPP1, PLPP2, PLPP3, PLPP4, PLPP5, PLPPR1, PLPPR2, PLS1, PLSCR1, PLSCR4,
PLXDC1, PLXNA2, PLXNA3, PLXNA4, PLXNB1, PLXNB2, PLXNC1, PLXND1, PM20D2, PMAIP1, PMEPA1, PMF1, PMF1-BGLAP, PMM1, PMP22, PMPCA, PMPCB, PMS1, PMS2, PMS2CL, PMS2P3, PMS2P4, PMS2P7, PMVK, PNCK,
PNISR, PNKD, PNKP, PNMA1, PNMA2, PNN, PNP, PNPLA3, PNPLA6, PNPLA7, PNPLA8, PNPO, PNPT1, PNRC1, PNRC1-DT, PNRC2, POC1A, POFUT1, POFUT3, POFUT4, POGK, POGLUT1, POGLUT2, POGLUT3, POGZ,
POLA1, POLA2, POLB, POLD1, POLD2, POLD3, POLD4, POLDIP2, POLDIP3, POLE, POLE2, POLE3, POLE4, POLG, POLG-DT, POLG2, POLH, POLI, POLK, POLL, POLM, POLN, POLR1A, POLR1B, POLR1C,
POLR1E, POLR1G, POLR1H, POLR1HASP, POLR2B, POLR2C, POLR2D, POLR2E, POLR2F, POLR2H, POLR2I, POLR2J, POLR2J3-UPK3BL2, POLR2J4, POLR2L, POLR2M, POLR3A, POLR3B, POLR3C, POLR3D, POLR3E, POLR3G, POLR3GL, POLR3H, POLR3K,
POM121, POM121C, POMGNT1, POMGNT2, POMK, POMP, POMT1, POMT2, POMZP3, PON2, POP4, POP5, POP7, POPDC1, POPDC1-AS1, POPDC3, POR, PORCN, PORCN-DT, POT1, POTEF, POU2AF3, POU2F1, POU2F2, POU3F1,
POU3F2, POU3F3, POU4F1, POU4F3, PPA1, PPA2, PPAN, PPAN-P2RY11, PPARA, PPARD, PPARG, PPARGC1A, PPARGC1B, PPAT, PPBPP2, PPCDC, PPCS, PPDPF, PPFIA1, PPFIA2, PPFIA3, PPFIA4, PPFIBP2, PPHLN1, PPIA,
PPIB, PPIC, PPID, PPIE, PPIH, PPIL1, PPIL2, PPIL3, PPIL4, PPIL6, PPL, PPM1A, PPM1B, PPM1D, PPM1E, PPM1F, PPM1G, PPM1H, PPM1J, PPM1K, PPM1K-DT, PPM1L, PPM1M, PPM1N, PPME1,
PPOX, PPP1CA, PPP1CB, PPP1CC, PPP1R10, PPP1R11, PPP1R12A, PPP1R12A-AS1, PPP1R12B, PPP1R13B, PPP1R13B-DT, PPP1R13L, PPP1R14B, PPP1R14C, PPP1R15A, PPP1R15B, PPP1R16A, PPP1R16B, PPP1R1A, PPP1R1C, PPP1R2, PPP1R21, PPP1R35-AS1, PPP1R37, PPP1R3B,
PPP1R3C, PPP1R3D, PPP1R3E, PPP1R7, PPP1R8, PPP1R9A, PPP1R9B, PPP2CA, PPP2CB, PPP2R1A, PPP2R1B, PPP2R2A, PPP2R2B, PPP2R2C, PPP2R2D, PPP2R3A, PPP2R3B, PPP2R5A, PPP2R5B, PPP2R5C, PPP3CA, PPP3CA-DT, PPP3CB, PPP3CB-AS1, PPP3CC,
PPP3R1, PPP4C, PPP4R1, PPP4R2, PPP4R3A, PPP4R3B, PPP4R3B-DT, PPP4R4, PPP5C, PPP5D1P, PPP6C, PPP6R1, PPP6R2, PPP6R3, PPRC1, PPT1, PPT2, PPT2-EGFL8, PPTC7, PRADC1, PRAG1, PRANCR, PRC1, PRCP, PRDM1,
PRDM10, PRDM10-DT, PRDM11, PRDM15, PRDM16, PRDM16-DT, PRDM2, PRDM4, PRDM5, PRDM6-AS1, PRDM8, PRDX1, PRDX2, PRDX3, PRDX4, PRDX6, PREB, PRELID1, PRELID2, PRELID3A, PRELID3B, PREP, PREPL, PREX1, PREX2,
PRH1, PRH1-PRR4, PRICKLE1, PRICKLE3, PRIM1, PRIM2, PRIMA1, PRIMPOL, PRKAA1, PRKAA2, PRKAB1, PRKAB2, PRKACA, PRKACB, PRKAG2, PRKAR1A, PRKAR2A, PRKAR2A-AS1, PRKAR2B, PRKCA, PRKCB, PRKCD, PRKCE, PRKCH, PRKCI,
PRKCQ, PRKCQ-AS1, PRKCZ, PRKCZ-DT, PRKD3, PRKD3-DT, PRKDC, PRKG1, PRKG1-AS1, PRKN, PRKRA, PRKRIP1, PRLHR, PRLR, PRMT1, PRMT2IP, PRMT3, PRMT5, PRMT5-DT, PRMT6, PRMT7, PRMT9, PRNP, PRO1804, PROCA1,
PRODH2, PRODHLP, PROK2, PROKR1, PROM1, PRORP, PRORSD1P, PROS1, PROSER1, PROSER2, PROSER3, PROX1, PROX1-AS1, PROZ, PRP4K, PRPF18, PRPF19, PRPF3, PRPF31, PRPF39, PRPF39-DT, PRPF4, PRPF40A, PRPF40B, PRPF6,
PRPF8, PRPH, PRPS2, PRPSAP1, PRPSAP2, PRR11, PRR12, PRR14L, PRR15, PRR19, PRR29, PRR3, PRR36, PRR4, PRR5, PRR5-ARHGAP8, PRR5L, PRR7, PRRC1, PRRC2A, PRRC2B, PRRG1, PRRG2, PRRG3, PRRG4,
PRRT1, PRRT2, PRRT3, PRRT3-AS1, PRRT4, PRRX2, PRSS12, PRSS23, PRSS27, PRSS35, PRSS48, PRTG, PRTN3, PRUNE1, PRUNE2, PRXL2A, PRXL2B, PRXL2C, PSAT1, PSCA, PSD, PSD2, PSD2-AS1, PSD3, PSD4,
PSEN2, PSENEN, PSIP1, PSMA3, PSMA3-AS1, PSMA4, PSMA5, PSMA6, PSMA7, PSMB1, PSMB10, PSMB3, PSMB4, PSMB5, PSMB9, PSMC2, PSMC3, PSMC4, PSMD1, PSMD11, PSMD12, PSMD13, PSMD14, PSMD14-DT, PSMD2,
PSMD3, PSMD4, PSMD6, PSMD7, PSMD7-DT, PSMD8, PSMD9, PSME1, PSME2, PSME3, PSME3IP1, PSME4, PSMF1, PSMG1, PSMG2, PSMG3, PSMG3-AS1, PSMG4, PSPC1, PSPH, PSRC1, PSTK, PSTPIP2, PTAR1, PTBP1,
PTBP3, PTCD1, PTCD2, PTCD3, PTCH1, PTCH2, PTCHD1, PTDSS1, PTDSS2, PTEN, PTENP1, PTENP1-AS, PTGER2, PTGER3, PTGES2, PTGES2-DT, PTGES3, PTGES3L, PTGES3L-AARSD1, PTGFR, PTGFRN, PTGR1, PTGR2, PTGR3, PTGS2,
PTH1R, PTK2, PTK2B, PTK7, PTMA, PTMS, PTOV1, PTOV1-AS1, PTP4A1, PTP4A2, PTPA, PTPDC1, PTPMT1, PTPN1, PTPN11, PTPN12, PTPN13, PTPN14, PTPN18, PTPN2, PTPN21, PTPN23, PTPN23-DT, PTPN4, PTPN5,
PTPN9, PTPRA, PTPRB, PTPRD, PTPRD-AS1, PTPRD-DT, PTPRE, PTPRG, PTPRG-AS1, PTPRH, PTPRK, PTPRM, PTPRN, PTPRO, PTPRS, PTPRU, PTPRZ1, PTRH2, PTRHD1, PTS, PTTG1, PTTG1IP, PUDP, PUF60, PUM1,
PUM2, PURA, PURB, PURG, PURPL, PUS1, PUS10, PUS3, PUS7, PUS7L, PUSL1, PVALB, PVR, PWWP3A, PXDC1, PXK, PXMP2, PXMP4, PXN, PXN-AS1, PXT1, PYCR1, PYCR2, PYCR3, PYGB,
PYGO1, PYGO2, PYROXD1, PYURF, QDPR, QKI, QNG1, QPCT, QPCTL, QRFPR, QRICH1, QSER1, QSOX1, QSOX2, QTGAL, QTMAN, QTRT1, R3HCC1, R3HCC1L, R3HDM2, R3HDM2-DT, R3HDM4, RAB10, RAB11A, RAB11B,
RAB11B-AS1, RAB11FIP1, RAB11FIP2, RAB11FIP3, RAB11FIP4, RAB11FIP5, RAB12, RAB13, RAB14, RAB15, RAB17, RAB17-DT, RAB18, RAB1A, RAB1B, RAB20, RAB21, RAB23, RAB24, RAB26, RAB27A, RAB28, RAB29, RAB2A, RAB30,
RAB30-DT, RAB31, RAB32, RAB33B, RAB33B-AS1, RAB34, RAB35, RAB39A, RAB3A, RAB3C, RAB3D, RAB3GAP1, RAB3GAP2, RAB3IL1, RAB3IP, RAB3IP-DT, RAB40C, RAB43, RAB4A, RAB4A-AS1, RAB4B, RAB5B, RAB5C, RAB5IF, RAB6A,
RAB6B, RAB6C, RAB7A, RAB8A, RAB8B, RAB9A, RABAC1, RABEP1, RABEP2, RABGAP1L, RABGAP1L-DT, RABGEF1, RABGGTA, RABGGTB, RABL2A, RABL2B, RABL6, RAC1, RAC3, RACGAP1, RACK1, RAD1, RAD17, RAD18, RAD21L1,
RAD23A, RAD23B, RAD50, RAD51, RAD51-AS1, RAD51AP1, RAD51AP2, RAD51C, RAD51D, RAD52, RAD54B, RAD54L, RAD9A, RAD9B, RAE1, RAET1E-AS1, RAET1K, RAG1, RAI1, RAI14, RAI2, RALA, RALB, RALBP1, RALGAPA1,
RALGAPA1P1, RALGAPA2, RALGDS, RALGPS1, RALGPS2, RALY, RALYL, RAMP1, RAN, RANBP1, RANBP10, RANBP17, RANBP2, RANBP3, RANBP3-DT, RANBP3L, RANBP6, RANBP9, RANGAP1, RAP1A, RAP1B, RAP1GAP, RAP1GAP2, RAP1GDS1, RAP2A,
RAP2B, RAP2C, RAP2C-AS1, RAPGEF1, RAPGEF2, RAPGEF5, RAPGEFL1, RAPH1, RARA, RARG, RARS1, RARS2, RASA1, RASAL2, RASAL2-AS1, RASD1, RASD2, RASEF, RASGEF1A, RASGEF1B, RASGRF1, RASGRF2, RASGRP1, RASGRP2, RASL10A,
RASL10B, RASL11A, RASL11B, RASSF1, RASSF1-AS1, RASSF10, RASSF2, RASSF3, RASSF3-AS1, RASSF4, RASSF5, RASSF7, RASSF8, RASSF8-AS1, RAVER2, RB1, RB1-DT, RBAK, RBAK-RBAKDN, RBBP4, RBBP5, RBBP6, RBBP7, RBBP8, RBBP9,
RBCK1, RBFA, RBFOX2, RBFOX3, RBIS, RBKS, RBL1, RBL2, RBM10, RBM12, RBM12B, RBM12B-DT, RBM14, RBM14-RBM4, RBM15, RBM15-AS1, RBM15B, RBM17, RBM18, RBM19, RBM20, RBM22, RBM23, RBM24, RBM25,
RBM26, RBM26-AS1, RBM28, RBM3, RBM33, RBM33-DT, RBM34, RBM38, RBM39, RBM4, RBM42, RBM43, RBM45, RBM47, RBM48, RBM4B, RBM6, RBM7, RBMS1, RBMS3, RBMS3-AS3, RBMX, RBMX2, RBMXL1, RBP1,
RBP4, RBPJ, RBPMS, RBPMS-AS1, RBPMS2, RBSN, RBX1, RC3H1, RC3H1-DT, RCAN1, RCAN2, RCAN2-DT, RCAN3, RCBTB1, RCBTB2, RCC1, RCC2, RCCD1, RCE1, RCHY1, RCL1, RCN1, RCN2, RCOR1, RCOR3,
RDH10, RDH13, RDH14, RDM1, RDX, RECK, RECQL, RECQL4, RECQL5, REEP1, REEP2, REEP3, REEP4, REEP5, REEP6, REL, REL-DT, RELA, RELB, RELCH, RELL1, RELL2, RELN, RELT, REP15,
REPIN1, REPS1, REPS2, RER1, RERE, RERG, RESF1, RESP18, REST, RET, RETREG1, RETREG2, RETREG3, RETSAT, REV1, REV3L, REX1BD, REXO2, REXO4, REXO5, RFC1, RFC2, RFC3, RFC4, RFC5,
RFESD, RFFL, RFK, RFNG, RFT1, RFTN1, RFX1, RFX2, RFX3, RFX4, RFX5, RFX5-AS1, RFX6, RFX7, RFXANK, RFXAP, RGCC, RGL1, RGL2, RGMA, RGMB, RGMB-AS1, RGP1, RGPD8, RGS10,
RGS12, RGS14, RGS16, RGS19, RGS2, RGS20, RGS3, RGS5, RGS6, RGS7, RGS7BP, RGS9, RGS9BP, RGSL1, RHBDD1, RHBDD2, RHBDD3, RHBDF2, RHCE, RHEB, RHEBL1, RHOA, RHOB, RHOBTB1, RHOBTB2,
RHOBTB3, RHOC, RHOF, RHOG, RHOJ, RHOQ, RHOT1, RHOT2, RHOU, RHOXF1P1, RHPN1, RHPN1-AS1, RHPN2, RIBC1, RIC1, RIC8A, RIC8B, RICTOR, RIF1, RIGI, RILP, RILPL1, RILPL2, RIMKLA, RIMKLB,
RIMOC1, RIMS1, RIMS2, RIMS4, RIN2, RIN3, RING1, RINT1, RIOK1, RIOK2, RIOK3, RIOX1, RIOX2, RIPK1, RIPK2, RIPK4, RIPOR1, RIPOR2, RIPPLY2, RIT1, RITA1, RLF, RLIG1, RMC1, RMDN1,
RMDN2, RMDN3, RMI1, RMND1, RMND5A, RMND5B, RMP24, RMP64, RMRP, RN7SK, RN7SKP175, RN7SKP276, RN7SKP92, RN7SL1, RN7SL2, RN7SL3, RN7SL346P, RN7SL368P, RN7SL391P, RN7SL521P, RN7SL525P, RN7SL566P, RN7SL688P, RN7SL736P, RN7SL771P,
RN7SL832P, RNA5SP146, RNA5SP155, RNA5SP18, RNA5SP21, RNA5SP278, RNA5SP283, RNA5SP448, RNA5SP60, RNASE11, RNASE4, RNASEH1, RNASEH1-DT, RNASEH2A, RNASEH2B, RNASEH2C, RNASET2, RND2, RND3, RNF10, RNF103, RNF103-CHMP3, RNF11, RNF111, RNF113A,
RNF114, RNF115, RNF121, RNF123, RNF126, RNF128, RNF13, RNF130, RNF138, RNF139, RNF139-DT, RNF14, RNF141, RNF144A, RNF144B, RNF145, RNF146, RNF149, RNF150, RNF152, RNF157, RNF157-AS1, RNF166, RNF167, RNF168,
RNF169, RNF170, RNF182, RNF187, RNF19A, RNF19B, RNF2, RNF20, RNF207, RNF208, RNF213, RNF213-AS1, RNF214, RNF215, RNF216, RNF216P1, RNF217, RNF220, RNF227, RNF24, RNF31, RNF32, RNF32-DT, RNF34, RNF38,
RNF4, RNF40, RNF41, RNF43, RNF44, RNF5, RNF6, RNF7, RNF8, RNFT1, RNFT1-DT, RNFT2, RNGTT, RNH1, RNMT, RNPC3, RNPC3-DT, RNPEP, RNPEPL1, RNPS1, RNU1-1, RNU1-38P, RNU1-6P, RNU12, RNU2-17P,
RNU2-37P, RNU2-63P, RNU4-1, RNU4-2, RNU5A-8P, RNU5B-1, RNU5D-1, RNU5E-4P, RNU6-1, RNU6-1299P, RNU6-2, RNU6-287P, RNU6-28P, RNU6-406P, RNU6-433P, RNU6-599P, RNU6-696P, RNU6-7, RNU6-8, RNU6-883P, RNU6-9, RNU6-902P, RNU6-92P, RNU6ATAC, RNU7-27P,
RNU7-38P, RNVU1-14, RNVU1-22, RNVU1-28, RNVU1-2A, RNVU1-3, RNVU1-6, RNY4, RNY4P25, RO60, ROBO1, ROBO2, ROBO3, ROBO4, ROCK1, ROCK1P1, ROCK2, ROGDI, ROMO1, ROPN1L, ROR1, ROR2, RORA, RORA-AS1, ROSSALIND,
RP9P, RPA1, RPA2, RPAIN, RPAP1, RPAP2, RPAP3, RPEL1, RPF2, RPGR, RPGRIP1, RPGRIP1L, RPH3A, RPIA, RPL10, RPL10A, RPL10P15, RPL12, RPL13, RPL13A, RPL13P5, RPL14, RPL15, RPL17, RPL17-C18orf32,
RPL18, RPL18A, RPL18P11, RPL21, RPL21P122, RPL21P43, RPL22, RPL22L1, RPL22P19, RPL23, RPL23A, RPL23AP21, RPL23AP23, RPL23AP5, RPL23AP7, RPL23AP79, RPL23AP82, RPL24, RPL26, RPL26L1, RPL26L1-AS1, RPL27, RPL27A, RPL27P4, RPL28,
RPL29, RPL3, RPL30, RPL31, RPL32, RPL32P3, RPL35, RPL35AP14, RPL36, RPL36AL, RPL37, RPL37A, RPL37A-DT, RPL38, RPL39, RPL39L, RPL4, RPL5, RPL6, RPL7, RPL7L1, RPL7P27, RPL8, RPLP0, RPLP1,
RPLP2, RPN1, RPN2, RPP14, RPP21, RPP25L, RPP30, RPP38, RPP38-DT, RPPH1, RPRD1B, RPRD2, RPRM, RPRML, RPS10, RPS10-NUDT3, RPS12, RPS15, RPS15A, RPS16, RPS17, RPS18, RPS19, RPS2, RPS20,
RPS21, RPS21-DT, RPS24, RPS25, RPS26, RPS27, RPS27A, RPS27L, RPS27P30, RPS28, RPS29, RPS2P32, RPS2P46, RPS3, RPS3A, RPS4X, RPS4XP16, RPS5, RPS6KA1, RPS6KA2, RPS6KA3, RPS6KA4, RPS6KA5, RPS6KB1, RPS6KB2,
RPS6KL1, RPS7, RPS7P1, RPS8, RPSA, RPSAP25, RPSAP31, RPTOR, RPUSD1, RRAGA, RRAGC, RRAGC-DT, RRAGD, RRAS, RRAS2, RRBP1, RREB1, RRM1, RRM2, RRM2B, RRN3, RRN3P1, RRP1, RRP12, RRP1B,
RRP36, RRP7A, RRP7BP, RRP8, RRP9, RRS1, RRS1-DT, RSAD1, RSAD2, RSBN1, RSBN1L, RSF1, RSL1D1, RSPH14, RSPH3, RSPO2, RSPO3, RSPO4, RSPRY1, RSRC1, RSRC2, RSRP1, RSU1, RTEL1, RTEL1-TNFRSF6B,
RTF2, RTKN, RTKN2, RTL10, RTL5, RTL8A, RTN1, RTN2, RTN3, RTN4, RTN4R, RTN4RL1, RTN4RL2, RTRAF, RTTN, RUBCN, RUBCNL, RUFY1, RUFY2, RUFY3, RUMY1, RUNDC1, RUNDC3A, RUNDC3B, RUNX1T1,
RUNX2, RUNX3, RUSC1, RUSC2, RUSF1, RUSF1-DT, RUVBL1, RUVBL1-AS1, RWDD1, RWDD2A, RWDD2B, RWDD3, RWDD3-DT, RWDD4, RXFP3, RXFP4, RXRA, RXYLT1, RYK, RYR2, S100A10, S100A11, S100A4, S100P, S100PBP,
S1PR1, SAAL1, SAC3D1, SACK1B, SACK1D, SACM1L, SACS, SAE1, SAFB, SAFB2, SALL1, SAMD10, SAMD11, SAMD12, SAMD13, SAMD14, SAMD15, SAMD4A, SAMD4B, SAMD5, SAMD8, SAMHD1, SAMM50, SAMTOR, SANBR,
SAP130, SAP18, SAP30, SAP30-DT, SAP30BP, SAP30L, SAP30L-AS1, SAPCD2, SAR1A, SAR1B, SARAF, SARM1, SARS1, SASH1, SASS6, SAT1, SAT1-DT, SAT2, SATB1, SATB2, SATB2-AS1, SAV1, SAXO1, SAXO2, SAXO5,
SAYSD1, SBDS, SBDSP1, SBF1, SBF2, SBNO1, SC5D, SCAANT1, SCAF1, SCAF11, SCAF4, SCAF8, SCAI, SCAMP1, SCAMP1-AS1, SCAMP3, SCAMP4, SCAMP5, SCAND1, SCAND3, SCAND3-AS1, SCAP, SCAPER, SCARA3, SCARB1,
SCARB2, SCARNA13, SCARNA16, SCARNA17, SCARNA18B, SCARNA2, SCD, SCD5, SCFD1, SCG2, SCG3, SCGN, SCIN, SCLT1, SCLY, SCMH1, SCMH1-DT, SCML2, SCN1A, SCN1B, SCN3B, SCN4B, SCN5A, SCN8A, SCN9A,
SCNN1G, SCO1, SCO2, SCOC, SCP2, SCRIB, SCRN2, SCRN3, SCRT1, SCTR-AS1, SCUBE1, SCUBE3, SCYL1, SCYL2, SCYL3, SDAD1P1, SDC1, SDC2, SDC4, SDCBP, SDCCAG8, SDF2, SDF2L1, SDF4, SDHA,
SDHAF1, SDHAF2, SDHAF3, SDHAP1, SDHAP2, SDHAP3, SDHAP4, SDHC, SDHD, SDK1, SDK2, SDR39U1, SEC11A, SEC11C, SEC13, SEC14L1, SEC14L2, SEC14L5, SEC16A, SEC1P, SEC22A, SEC22B, SEC22C, SEC23A, SEC23B,
SEC23IP, SEC24A, SEC24B, SEC24B-AS1, SEC24D, SEC31A, SEC61A1, SEC61A2, SEC61B, SEC62, SEC63, SECISBP2, SECISBP2L, SEH1L, SEL1L2, SELENOF, SELENOH, SELENOO, SELENOOLP, SELENOP, SELENOS, SELENOT, SELENOW, SEM1, SEMA3C,
SEMA3D, SEMA3F, SEMA3G, SEMA4B, SEMA4C, SEMA4D, SEMA4F, SEMA6A, SEMA6A-AS2, SEMA6C, SEMA6D, SEMA7A, SENP3, SENP5, SENP6, SENP8, SEPHS1, SEPSECS, SEPTIN1, SEPTIN10, SEPTIN11, SEPTIN2, SEPTIN3, SEPTIN4, SEPTIN5
